Organism: Rattus norvegicus
Source: Rat Genome Database Pathway Ontology annotations
Evidence codes: IDA direct assay; IEA electronic annotation; IMP mutant phenotype; ISO sequence orthology

Genes annotated directly (33):
- Ticam1 (TIR domain containing adaptor molecule 1): ISO PMID:21235323
- Tab3 (TGF-beta activated kinase 1 (MAP3K7) binding protein 3): ISO PMID:20940366
- Tab1 (TGF-beta activated kinase 1/MAP3K7 binding protein 1): ISO PMID:20940366
- Irak3 (interleukin-1 receptor-associated kinase 3): ISO PMID:28954388
- Ticam2 (TIR domain containing adaptor molecule 2): IEA from KEGG; ISO PMID:21235323
- Tlr7: IEA from KEGG; ISO PMID:21235323
- Ripk1 (receptor interacting serine/threonine kinase 1): IEA from KEGG; ISO PMID:21235323
- Tlr5: IDA PMID:16973131; IEA from KEGG; ISO PMID:21235323
- Irf3 (interferon regulatory factor 3): IEA from KEGG; ISO PMID:21235323
- Tradd (TNFRSF1A-associated via death domain): ISO PMID:21235323
- Tirap (TIR domain containing adaptor protein): IEA from KEGG; ISO PMID:21235323
- Tbk1 (TANK-binding kinase 1): IEA from KEGG; ISO PMID:21235323
- Irak4 (interleukin-1 receptor-associated kinase 4): IEA from KEGG; ISO PMID:21235323
- Cd14 (CD14 molecule): IEA from KEGG; ISO PMID:22119168
- Irak1 (interleukin-1 receptor-associated kinase 1): IEA from KEGG; ISO PMID:21235323
- Myd88 (MYD88, innate immune signal transduction adaptor): IEA from KEGG; ISO PMID:21235323
- Irak2 (interleukin-1 receptor-associated kinase 2): ISO PMID:21235323
- Map3k7 (mitogen activated protein kinase kinase kinase 7): IEA from KEGG; ISO PMID:21235323
- Tlr6: IDA PMID:16973131; IMP PMID:18353287; IEA from KEGG; 1 more
- Tlr4: IDA PMID:16973131; IEA from KEGG; ISO PMID:21235323; 1 more
- Lbp (lipopolysaccharide binding protein): IEA from KEGG; ISO PMID:22119168
- Tlr3: IDA PMID:16973131; IEA from KEGG; ISO PMID:21235323
- Tab2 (TGF-beta activated kinase 1/MAP3K7 binding protein 2): ISO PMID:20940366
- Ly96 (lymphocyte antigen 96): IEA from KEGG; ISO PMID:21741580; ISO PMID:22119168
- Traf3 (Tnf receptor-associated factor 3): IEA from KEGG; ISO PMID:21235323
- Ube2v1 (ubiquitin conjugating enzyme E2 V1): ISO PMID:21235323
- Tlr9: IDA PMID:16973131; IEA from KEGG; ISO PMID:21235323
- Tlr8: IEA from KEGG; ISO PMID:21235323
- Tlr2: IDA PMID:16973131; IMP PMID:18353287; IEA from KEGG; 1 more
- Unc93b1 (unc-93B1 regulator of TLR signaling): ISO PMID:21235323
- Tlr1: IDA PMID:16973131; ISO PMID:21235323
- Ube2n (ubiquitin-conjugating enzyme E2N): ISO PMID:21235323
- Traf6 (TNF receptor associated factor 6): IEA from KEGG; ISO PMID:21235323

Genes annotated directly: IEA from KEGG (64):
Map2k1, Ikbkb, Ifna5, Mapk1, Cd40, Nfkb1, Mapk8, Map2k3, Ccl5, Casp8, Jun, Mapk14, Map2k6, Mapk11, Map2k2, Chuk, Nfkbia, Cd80, Ifna1, Pik3r3, Spp1, Cd86, Tollip, Il1b, Ifna4l1,
Ifna2, Mapk3, Ifnb1, Ccl3, Mapk10, Irf7, Akt1, Map2k7, Pik3r5, Cxcl11, Rela, Cxcl9, Ikbkg, Pik3r1, Cxcl10, Ifna4, Stat1, Il6, Il12a, Mapk9, Rac1, Pik3cd, Tnf, Pik3ca, Mapk12,
Akt3, Mapk13, Fos, Map2k4, Ifnar1, Pik3r2, Ctsk, Pik3cb, Map3k8, Irf5, Il12b, Fadd, Ikbke, Akt2

Pathway: Toll-like receptor signaling pathway
Toll-like receptors represent a large and the better understood family of pattern recognition receptors that sense an array of exogenous structures, and recent evidence shows they can also recognize defective endogenous molecules. The intracellular signaling cascades they set in motion lead to the expression of inflammatory mediators.
Identifier: PW:0000814
Parent terms: is a pattern recognition receptor mediated signaling pathway
